infertility
Homo sapiens, Harmonizome dataset DISEASES Text-mining Gene-Disease Association Evidence Scores

Inability to reproduce after a specified period of unprotected intercourse. Reproductive sterility is permanent infertility. (Experimental Factor Ontology, EFO_0000545)

Set type: disease
Association: gene-disease associations from automated text-mining of biomedical literature
Measurement: association by text-mining

Genes (721):
GNRH1, AMH, FSHR, ZP3, ACR, PRL, BMP15, GDF9, DAZL, PRM1, PRM2, SHBG, DAZ1, PAEP, DAZ2, SRY, HOXA10, AR, ZP2, AMFR, LEP, INS, CFTR, STRA8, INSL3,
ZP4, LHCGR, CD79A, USP26, ESR1, TNP2, CATSPER2, ADAM2, ZP1, STAR, SULT2A1, FIGLA, FSHB, KDM6A, TNP1, CATSPER1, TEX12, HSPD1, FOXL2, TSSK2, PGR, LEPR, SPEF2, RHCG, SYCP3,
KISS1R, TCHH, SOHLH1, MSH6, POMC, ESR2, NOBOX, MOV10L1, DPY19L2, IGFBP1, SPAM1, DDX4, DNTT, IGF1, NR5A1, GNRHR, TAF7L, HSPA2, CDY1, HSD3B1, CYP19A1, SOD2, SGO2, SOHLH2, TRH,
UNK, NANOS2, CDY1B, FMR1, IZUMO1, CREM, DNMT3L, PLCZ1, CRISP2, NANOS1, PGAM4, OR1D2, NANOS3, SPAG9, SPATA22, CYP21A2, MTHFR, AKAP4, AMHR2, LHB, GPX4, USP9Y, TNF, EPPIN, SH3BP5,
GPX5, NPY, MSH4, PIWIL1, TCP11, ODF1, GTF2A1L, HOXA11, PRLR, NR0B1, TUBA3C, RXFP2, TPO, VCL, GPX1, INHA, AURKC, SPATA16, IZUMO2, TSSK1B, OOSP1, ATP5ME, TAF4B, RNF187, SPATA33,
AK8, TBPL2, KCNU1, DRC9, OVGP1, ZFP36L2, LHX8, GGN, SEM1, RAB14, SPO11, KATNAL1, ALB, CXCL1, TSKS, TXNDC8, LDHC, HSPE1, PROX2, MIF4GD, AGO2, NXF2, NXF2B, LNPEP, PZP,
STRC, STRCP1, SYCP1, UQCRC2, CSTF2T, IL6, IL1B, SNRPN, FST, CASP3, POTEB, WBP2NL, POTED, MIR3118-1, CD9, STPG2, PRSS55, TMPRSS12, KISS1, NCAM1, TEX11, ANXA5, PIWIL2, H1-8, IFI30,
ESPL1, PRAMEF6, OR2W3, KLHL10, UBE2B, SYCE1, CAT, SEMA6B, ODAD2, DMRT1, DEFB126, RBMY1A1, POLG, SMC1B, NLRP5, IL11, AMER1, TEKT4, AGRP, SHOX, PTGS2, ACRV1, H1-7, PHGDH, ATP2B4,
CYP17A1, TSNAX, GATA6, FOXP2, CXCL8, TGFB1, CBARP, PGF, DMC1, RSPH1, HSFY1, HSFY2, MCM8, TUBA3D, KCND1, PSG2, ACP3, FN1, KL, NSUN7, TPST2, STAG3, ALDH1A2, DDX46, HLA-C,
TAC3, SOX8, CLGN, GDNF, HOXA13, TAF5, PAPPA, KITLG, TF, OAZ3, EGR4, SPAG1, CLPP, SMAD5, LHX3, FAAH, CD4, GAPDHS, HBEGF, PRDM9, SPA17, TES, DICER1, IGFBP3, FYTTD1,
TDRD5, RXFP4, OCLN, ALPG, CSN1S1, ALPP, PDE3A, ALPL, SERPINA6, SCARB1, DNAAF5, PEG3, CHDH, TPST1, PIWIL4, BMAL1, PSG1, TLR4, POU5F1B, DRAM2, UBB, SPAG16, RSPH4A, IRS2, LBX2,
FASLG, SP6, YBX2, RXFP1, NPS, RXFP3, SYCE2, CAPZA3, INSR, LIPE, GPR12, OR2T33, PTGES, ZFY, GSTM1, GJA1, BAX, TDRD9, NR2F2, FOXO1, PLG, FOXO3, WNT7A, TP53, NANOG,
AHR, DND1, VEGFA, BRCA2, F5, SPACA3, DMRT3, WDR20, SPATA1, GSTA1, RHOXF2, TTLL5, AKAP3, PCSK4, CCL2, UBAP2L, TRIM61, CXXC5, SLC22A23, SOX9, PICK1, SAFB, SOX3, GHRL, TLR1,
CDC26, PGRMC2, PROKR2, STARD4, EFCAB6, ASTL, NRIP1, DNAH9, BUB1B, GSTA3, GSTA2, MTRR, GSTA4, OR6C2, ITGA6, MEI1, PYGO2, FCRL3, HSPA4, HSD17B13, DNAI2, POU5F1, KATNB1, ABO, DCC,
DAZ3, KHDRBS1, GBP2, ANXA13, PDIA3, IGF2, CD52, RBM43, PDLIM2, BRCA1, RLN3, UBE2H, SLC9C1, GGNBP1, COPB2, MIF, TEX14, ZGLP1, SERPINA5, ACTB, MSMB, HSD17B3, NR6A1, UAP1, GDF6,
NECTIN2, ODAD1, PUM2, HECW2, F2, TG, LIFR, ETV5, GFRA1, MARCHF2, AQP9, ADCY2, RBMXL2, BCL2L10, CLOCK, ZNF778, FKBP4, RHOXF1, GAPDH, FBXO21, ADAM7, ACTG1, CLDN11, CPE, FLNA,
SPAG11B, MNX1, BRDT, NPR2, CBX1, BRSK2, UBC, ACTL7A, RABL2A, RABL2B, RAD51, H1-6, GOPC, ATM, DSCAML1, ATP2B1, RPS27A, TSSK6, SPP1, OLA1, IMMP2L, SPINK2, LTF, USP7, CYP11A1,
STXBP5L, LGR4, TPPP2, RACGAP1, FTHL17, RNF144B, UBA52, PRDX1, TGFB2, SPAG8, DKKL1, SYNE2, MLN, TEKT1, GLYCAM1, IL10, DCXR, CD46, DPF3, SPIN1, PRM3, SEPHS2, SFRP4, SNRPF, ZNF215,
NOS3, HSFX1, HSFX2, DNAH1, TACR3, CLDN12, PIWIL3, TJP1, C3, IGF2R, GTSF1, AGFG1, SERPINE1, HAS2, ABCG8, MMP2, SLPI, H2AC20, H2AC18, H2AC19, CCNA1, IFT20, TSPYL1, KLK3, PPARG,
KLF9, GSTT1, GSTT4, FMN2, FGF2, STAT3, AKAP11, ZMIZ1, AMBP, FOXP3, GSR, GALT, TEX15, FGF4, GAN, CYP26B1, ANOS1, IL1R2, PCNA, TAS1R3, CFD, TUBA4A, SPAG17, NR5A2, CETN1,
PTEN, MMP9, TGFB3, MC4R, CLPX, PROS1, HSD17B6, GABRE, IFNG, RAB11FIP1, RSPH9, SLC25A31, ATP2B2, RPL21, FOS, BOLL, SEPTIN12, BMP4, DMXL2, PTTG1, MAEL, MCEE, CDC42BPA, PTGER3, VDAC2,
TUBA8, TLR5, EPB41L2, AHSG, MTOR, MLXIPL, SH2B1, SOX2, CRH, INMT, NTF4, MAPK14, ADGRA3, RETN, OSBP2, APPBP2, AZGP1, AMELY, KRT75, BMPR1B, TLR2, ANAPC4, MSH5, CSF1, AKT1S1,
PSMB2, PKNOX2, CD68, ELANE, MRPS22, CDK1, UBE2D2, SRD5A2, TRO, GAL, RPS28, CYP11B1, WASF2, BMP8B, SRC, TERT, ATP1A4, UQCRC1, FGF9, DPPA4, DNAH8, UBA1, NOTCH1, IHH, MUC1,
CTNNB1, PIP, ALDH1A3, ZBTB16, NHLH2, AMELX, CRHR2, FGFR1, TROAP, MGAM, VRK1, GJA4, GGNBP2, MDM4, TSC22D3, CCDC40, EPSTI1, FSTL3, PSME4, CSF2, SLC39A5, PON1, PRSS21, NR2C1, IL1A,
CALCRL, PRND, MN1, SMCP, POR, HEMGN, DPPA2, EMX2, TRPC3, PLAT, AKT1, UBR2, DNMT3A, PSMB3, LIF, HNF1B, ALDH9A1, PRKY, ECI1, MT1A, CAPZB, PROK2, CYTIP, TNFRSF1B, KRT18,
CARD17P, MT-ATP8, IL11RA, MPO, MRC1, NECTIN1, DNMT3B, FZR1, CYP1A1, TSPO, DENND1A, GOLGA3, ODF2, HNRNPK, MED12, GC, FNDC1, CD69, CBS, PTER, OTX2, CNR1, WNT2, GHRH, LPAR4,
CTSA, SMAD4, UBE2D3, GGT1, PLAU, NPAT, CITED2, SLC26A8, CELSR3, MAK, TIAL1, DNAAF11, P2RX1, ERRFI1, GNB1, ZAR1, MLH1, CCDC39, CRISPLD2, SERBP1, HSD17B1P1, FADS2, PSMC3, GPR84, ISM1,
SLC2A14, CREB1, DCP1A, TPH2, CPEB1, MLH3, NMRK2, GUCA2B, THRA, LY96, CDKN1B, LPAR5, UNG, ABCG5, TDRD1, JUN, RBMXL1, LEFTY2, EIF4A1, SMAD2, CD55, ZYX, C2CD4B, TIMP1, CYCS,
NGF, TRPC6, HIPK1, FLT1, HSD17B4, ADAMTS16, AANAT, WNT3, CASK, OXTR, RPL15, GAS1, NIN, KPNA3, APOH, SERPINE2, ADGRG2, PLA2G1B, AKR1C3, STX5, GJB5
